FNBP1L
Homo sapiens, Harmonizome dataset Pathway Commons Protein-Protein Interactions

formin binding protein 1-like. The protein encoded by this gene binds to both CDC42 and N-WASP. This protein promotes CDC42-induced actin polymerization by activating the N-WASP-WIP complex and, therefore, is involved in a pathway that links cell surface signals to the actin cytoskeleton. Alternative splicing results in multiple transcript variants encoding different isoforms. [provided by RefSeq, Jul 2008] (NCBI Entrez Gene Database, 54874)

Link: http://www.ncbi.nlm.nih.gov/gene/54874
Set type: interacting protein
Association: protein-protein associations from low-throughput or high-throughput protein-protein interaction data
Measurement: association by data aggregation

Genes (690):
ABI1 ABR ACAP2 ACOT11 ACP1 ACSF2 ACTN4 ADAM10 ADRM1 AGK AHNAK AIDA AKT1S1 ANAPC7 ANKFY1 ANKRD11 ANXA1 ANXA11 ANXA2 ANXA3 ANXA4 ANXA5 ANXA6 ANXA7 ANXA9
AP1G1 AP1M2 AP1S1 AP2A1 AP2A2 AP2B1 AP2M1 AP3B1 AP3D1 AP3M1 AP3S1 APPL2 ARAF ARAP1 ARAP3 ARCN1 ARF1 ARF4 ARF6 ARFGEF1 ARFGEF2 ARFRP1 ARHGAP1 ARHGAP17 ARHGAP18
ARHGAP35 ARHGAP8 ARHGEF1 ARHGEF10L ARHGEF2 ARHGEF26 ARL1 ARL15 ARL2 ARL5A ARL6IP1 ARL8A ARL8B ASAH1 ASPSCR1 ATG3 ATG5 ATG7 ATM ATP6V0C ATP6V0D1 ATP6V1A ATP6V1B2 ATP6V1C1 ATP6V1C2
ATP6V1D ATP6V1E1 ATP6V1G1 ATP6V1H ATR BAIAP2 BAZ1A BAZ1B BCAP29 BCAP31 BCCIP BET1 BIN1 BLOC1S1 BLOC1S2 BLOC1S4 BLOC1S5 BLOC1S6 BNIP1 CAB39 CACYBP CADPS2 CALM1 CALR CANX
CASK CCDC50 CCND1 CDC23 CDC42 CDC42BPB CDC42BPG CDC42SE2 CDC5L CDIPT CDK1 CDK11A CDK4 CDK5 CENPV CFL1 CHD3 CHD4 CHEK1 CHMP1A CHMP1B CHMP2A CHMP5 CHMP6 CHP1
CIB1 CISD2 CKAP5 CLASP2 CLCN7 CLN5 CLPB CLTA CLTC CNN2 CNPY3 COG3 COG4 COG5 COMMD3 COPB1 COPB2 COPE COPG1 COPZ1 CPLX1 CPNE1 CPNE3 CSNK1A1 CSNK1D
CSNK2A2 CTNNB1 CTNND1 CTSA CUX1 DAAM1 DCTN2 DCTN3 DGKK DGKQ DIAPH1 DIDO1 DNM1L DNM2 DNMBP DOCK1 DOCK5 DOCK6 DOP1B DST DTNBP1 DUSP3 DYNC1H1 DYNC1I2 DYNC1LI1
DYNC1LI2 DYNLL1 DYNLRB1 ECSIT EGFR EHD1 EHD4 EIF2B1 EIF2B2 EIF2B3 EIF2B4 EIF2B5 EIF2D ELMO3 EPB41L2 EPB41L5 EPHA2 EPHB2 EPS8 EPS8L2 EPS8L3 ERBB3 ERBIN ERGIC1 ERGIC2
ERGIC3 ERLIN1 ERLIN2 EXOC1 EXOC2 EXOC3 EXOC4 EXOC5 EXOC6 EXOC7 EXOC8 EXPH5 FERMT1 FGD3 FGD4 FIG4 FLII FLNB FLOT1 FRMPD3 GAA GADD45GIP1 GALC GAPVD1 GBA1
GBF1 GDI2 GIGYF2 GLYR1 GM2A GNA11 GNAI1 GNAI2 GNAI3 GNAQ GNAS GNB1 GOLGA7 GOLIM4 GOLPH3 GOLPH3L GOLT1B GOPC GOSR1 GOSR2 GPRC5A GRB2 GRIPAP1 GRTP1 GSK3B
GTPBP1 HAUS1 HAUS3 HAX1 HCFC1 HGS HIP1 HIP1R HLA-B HLA-C HOOK1 HOOK2 HSPA1B HTT ILK ILKAP IPCEF1 IQGAP1 IQGAP2 IQGAP3 IRF9 IST1 ITPK1 JAK1 KHDRBS1
KIF11 KIF1A KIF20B KIF2A KIF4A KIF5B KIFC1 KLC1 KLC2 KLC4 KNTC1 LAMP1 LAMP2 LAMTOR3 LANCL1 LEMD3 LGMN LGR5 LIN7C LMO7 LRBA LRCH4 LRP10 LSG1 LYN
MAD2L1 MAP1S MAP2K2 MAP2K3 MAP2K4 MAPK1 MAPK13 MAPK14 MAPK3 MAPK7 MAPK8 MAPK8IP3 MAPKAPK2 MAPKAPK3 MAPRE1 MARK2 MCM2 MOB1B MON2 MOSPD2 MTOR MVB12A MVP MYH9 MYO6
MYO7B MYOF NAAA NAGLU NAPA NAPG NCAPG NCSTN NEDD1 NEK6 NEK9 NEU1 NF1 NF2 NIBAN2 NKIRAS2 NRAS NRBP1 NSF NSMCE3 NUDC NUP50 OSBP OSBPL10 OSBPL11
OSBPL3 OSBPL8 OXSR1 PACSIN2 PCTP PCYOX1 PDCD4 PDCD6 PDCD6IP PDS5A PDS5B PDZD8 PGAM5 PHB1 PHB2 PHLDA2 PHLDA3 PICK1 PIK3C2B PIK3R1 PIK3R4 PIN1 PITPNA PITPNB PITPNM1
PKN2 PLA2G4A PLA2G4B PLEC PLEK2 PLEKHA1 PLEKHA2 PLEKHA5 PLEKHA7 PLEKHF2 PLEKHG3 PLEKHH1 PLIN3 PLS1 PMF1 PPM1A PPM1B PPP1CA PPP1CB PPP1R7 PPP1R9B PPP2CA PPP2R1B PPP2R2A PPP4R3A
PPP5C PPT1 PRAF2 PRKAA1 PRKAB1 PRKAG1 PRKAR2A PRKCD PRKDC PSAP PSEN1 PTK2 PTK2B PTP4A1 PTPN1 PTPN6 PTPN9 RAB10 RAB11B RAB13 RAB14 RAB17 RAB18 RAB19 RAB1A
RAB1B RAB20 RAB21 RAB23 RAB25 RAB2A RAB33B RAB35 RAB3GAP1 RAB3GAP2 RAB43 RAB5A RAB5B RAB5C RAB6A RAB7A RAB8A RAB9A RABAC1 RABEP1 RABL2A RABL3 RABL6 RAC1 RACGAP1
RACK1 RALA RALB RAN RANBP1 RANBP17 RANGAP1 RAP1A RAP1GDS1 RAP2B RAPGEF4 RASL11A RB1 RBX1 REPS1 RHEB RHOA RHOF RHOG RHOT1 RHOT2 RIC8A RIF1 RIMS1 RIN1
RINT1 RMND1 ROCK1 RPS6KA1 RPS6KA3 RPS6KA4 RPS6KA5 RRAS RRAS2 RSF1 RSU1 RTN3 RUFY1 SACM1L SAR1A SCAMP1 SCAMP2 SCAMP3 SCAMP4 SCARB2 SCFD1 SCFD2 SCP2 SCYL1 SDF4
SEC22B SEC23A SEC31A SEC61A1 SEC61B SEC61G SEL1L SELENBP1 SEPTIN10 SEPTIN11 SEPTIN14 SEPTIN2 SEPTIN7 SEPTIN8 SEPTIN9 SFT2D2 SFT2D3 SGK3 SGSM2 SH2D3A SH3BP1 SH3GL2 SH3GLB1 SH3GLB2 SHB
SHD SIGMAR1 SKP1 SLC25A33 SLC30A9 SMAD2 SMAD4 SMC1A SMC2 SMC3 SMC4 SNAP23 SNAP29 SNAPIN SNF8 SNPH SNTB2 SNX1 SNX12 SNX13 SNX14 SNX15 SNX17 SNX2 SNX27
SNX3 SNX4 SNX5 SNX6 SNX7 SNX8 SNX9 SPC25 SPECC1L SPTBN1 STAG1 STAM STAMBPL1 STARD10 STARD5 STARD7 STAT1 STAT3 STAT5A STAT5B STAT6 STEAP3 STK38 STK39 STOML2
STX12 STX16 STX17 STX18 STX3 STX4 STX5 STX7 STXBP2 STXBP3 SWAP70 SYK SYNE2 SYNJ2BP TAGLN2 TAOK1 TAOK3 TAP1 TAP2 TBC1D1 TBC1D10B TBC1D15 TBC1D17 TBC1D4 TBC1D9B
TEC TELO2 TFRC TGFBRAP1 TJP1 TJP2 TLN1 TLN2 TM9SF1 TMED1 TMED10 TNFAIP8 TNK1 TOM1 TP53BP2 TPX2 TRAPPC3 TRAPPC4 TRAPPC5 TRIM24 TRIM28 TRRAP TSC1 TSG101 TTC19
TTI1 TUBGCP2 TXLNA TXLNG UBC UCHL3 UHRF1 ULK3 UNC93B1 URGCP USE1 USH1C USO1 USP13 USP8 USP9X VAC14 VAMP3 VAMP7 VAMP8 VAPA VAPB VASP VAV2 VIPAS39
VPS11 VPS16 VPS18 VPS25 VPS26A VPS28 VPS29 VPS33A VPS33B VPS35 VPS36 VPS37B VPS39 VPS45 VPS4A VPS4B VPS51 VPS52 VRK1 VTA1 VTI1A WASF2 WASH2P WASHC2A WASHC4
WASHC5 WASL WDFY1 WDFY3 WLS XPO4 XPO7 XPOT YIF1A YKT6 ZFPL1 ZFYVE1 ZW10 ZWILCH ZWINT
